# phosphocholine phosphatase activity

Organism: Gallus gallus
Source: Gene Ontology annotations
Aspect: molecular function
Evidence codes: IBA biological aspect of ancestor; IEA electronic annotation; ISS sequence or structural similarity

Catalysis of the reaction: phosphocholine + H2O = choline + phosphate.

Genes annotated directly (2):
- ALPL (alkaline phosphatase, biomineralization associated): enables, IEA
- PHOSPHO1 (phosphoethanolamine/phosphocholine phosphatase): enables, IBA; IEA; ISS

Identifier: GO:0052731
Parent terms: is a phosphatase activity
